# ZNF550 (zinc finger protein 550)

Organism: Homo sapiens
Source: ChEA3 tissue library, cervix
Content: genes co-expressed with the factor in samples of this tissue

Co-expressed genes (300):
AC009120.3, RP4-777O23.3, RFPL1, RPL23AP34, PDZK1P1, RP11-50E11.2, SEPTIN14P19, RP11-23J9.6, RP11-353N4.5, AC012501.3, CCL27, TEX21P, AC092835.2, FAM91A3P, ZP3RP, PTCHD3P1, RP11-77K12.5, ABCB1, RP11-96C23.11, RP11-119D9.4, WEE2, MIPEPP3, GNRHR, PFN1P10, BP-2171C21.2,
PFN1P8, STAB2, FAM25A, RP11-123K3.4, RP13-33H18.1, NRXN1, MTTP, TMC3, NKAPP1, KRTAP5-2, NKD1, OR5BK1P, RP11-611O2.3, KIZ, RAB6C-AS1, PPIEL, SPINK7, CTD-2313N18.7, RTL1, RP11-166N6.3, CCDC196, PFN1P6, BBOF1, MRPS31P4, EDN3,
TSTD3P, AC213203.1, FAM25BP, RP3-465N24.5, KCNJ10, AC144568.4, RP11-885B4.2, RP11-343C2.7, SUGT1P1, RP11-343C2.9, REP15, CALCB, AP002884.2, RP11-1277A3.2, CTD-2666L21.1, RP11-65B7.2, PFN1P4, GLUD1P2, ESRRAP2, ENPP7P4, RPL13, PLAC9, RP11-141C7.2, PGBD4P3, RP11-15B24.3,
AC010547.9, XXBAC-BPG181B23.6, CEACAM20, TBC1D26, RP11-508N22.9, RP11-690I21.3, OR5BT1P, BMS1P21, CFAP99, TRGV1, SCGB2A2, CSPG4P5, RP11-382B18.5, UBE2Q2P16, GCSHP3, REG3A, VSTM2A, SAA2-SAA4, OR2A1, ERLEC1P1, CADM3, ERICH6, PRSS2, CTD-2285G11.1, CYP4F25P,
SNX18P26, ZNF727, ACSM5P1, RP11-1036E20.7, PNOC, KIAA0040, IDSP1, AC131097.4, AC016582.2, ACR, PGAM2, RP11-402G3.5, MRPL42P4, ZNF705EP, MGAM2, AC096579.13, RNF186, MUC22, AC023908.1, RP11-369J21.13, UGT2A3, RSU1P3, TMEM238L, CFAP47, H3P4,
CYP4F24P, ZNF705A, NUS1P2, HMGN2P15, FXYD6-FXYD2, RP11-182J1.14, IGKJ2, UBE2Q2P6, TSSK1B, UGT2B7, DEFB109A, AC055876.1, PFN1P3, RP11-433C9.3, RP11-844P9.2, CDRT15, PPP1R2P2, DEFB109B, DEFB109D, MYCN, LDC1P, GPAA1P1, LINC02572, ANTXRLP1, TRBV27,
GUCY2C, RP11-84A14.6, RP11-495P10.10, RP11-206L10.8, RP11-574E24.3, HCG22, OR52V1P, SIGLEC6, UBE2Q2P11, GPR79P, NUPR2, PARP4P3, SYT14P1, RP11-522B15.6, MYBPC1, ADH1C, IGKJ1, FAM90A2P, TMEM61, FAM238A, OR5AH1P, ITLN2, AC005779.2, ANKFN1, RP11-74M13.5,
RP11-303G3.6, CTD-2547E10.6, CD177, TRGV2, RP11-795F19.5, SPDYE18, CTXND1, INHCAP, THBS4, PTP4A1P6, OR7E101P, RP11-403I13.4, TMEM191B, FAM3D, PDE4DIPP4, RP11-403P17.5, RP11-81A22.5, RP11-481L19.3, CLDN34, RP11-403I13.9, H3-7, CCDC179, LCE3D, HSD3BP5, AC007875.2,
TUBA3D, ACOT6, RP11-307N16.6, RFLNA, ANKRD20A17P, PRAC2, SHISA6, CRNN, FAM90A1, RP11-17M15.2, PRSS51, RP11-113C12.4, CRHBP, RP5-937E21.8, MUC3A, TDH, GOLGA8M, AC004381.8, FXYD2, SMIM10L2A, TSPEAR, SIGLEC17P, RP4-809F18.1, RP11-266K4.1, ACSM5,
NTF3, ADH1A, DLGAP2, RP11-301M17.1, FOXS1, ACSM1, RP11-73B2.6, RP11-262H14.11, SMIM10L2B, KCNK4, RAB40AL, RP11-404P21.9, ANKRD62P1, CDX1, IGKJ4, RP11-119J18.1, RP11-23J9.7, PKHD1L1, PPP1R2P1, RNY4P13, RP13-210D15.4, RP11-236F9.2, DSG1, CELF6, CYP2G1P,
C1QTNF9, TRIM26BP, HMGB1P35, GLUD1P6, RP11-613H2.1, IFITM4P, AL365273.1, MRPL35P3, PPP1R2B, KRTDAP, MS4A15, RP11-472I20.5, CH17-385C13.2, ADAD2, RP11-340E6.1, ACKR5, DPYS, AC090958.5, RP11-1223D19.2, ZNF729, C16orf46, RAB44, LINC02881, GS1-259H13.13, GRIFIN,
CDR1, RP11-100G15.10, RP11-98L12.2, CSPG4P11, FAM90A12, RP11-322E11.6, FAM187B2P, RP11-741G21.1, MUCL3, CAPN3, RP1-131F15.2, TTC36, ZNF512, RP11-231C14.6, PAH, KRT2, AC244489.1, PLGLB2, RP11-402G3.3, RP11-294C11.9, ADAM20P1, TEX26, KRT1, RP11-553K23.2, SMURF2P1
